GO term: adenylate cyclase binding
Species: Sus scrofa
Database: Gene Ontology annotations
Description: Binding to an adenylate cyclase.
Identifier: GO:0008179
Synonyms: adenylyl cyclase binding
Parent terms: is a enzyme binding
Aspect: molecular function
Evidence codes: IBA biological aspect of ancestor; IEA electronic annotation

Genes annotated directly (6):
- CAP1 (cyclase associated actin cytoskeleton regulatory protein 1): enables, IBA
- AKAP5 (A-kinase anchoring protein 5): enables, IEA; IBA
- AKAP12 (A-kinase anchoring protein 12): enables, IEA
- ADRB2 (adrenoceptor beta 2): enables, IEA
- ADCY5 (adenylate cyclase 5): enables, IEA
- CAP2 (cyclase associated actin cytoskeleton regulatory protein 2): enables, IBA
